Organism: Bos taurus
Source: Gene Ontology annotations
Aspect: biological process
Evidence codes: IEA electronic annotation

Genes annotated directly (3):
- SLC16A3 (solute carrier family 16 member 3): involved in, IEA
- DLAT (dihydrolipoamide S-acetyltransferase): involved in, IEA
- LDHC (lactate dehydrogenase C): involved in, IEA

Further genes annotated to more specific terms (5):
LDHAL6B, LDHA, LDHB, A0A3Q1M4R3, A0A3Q1LY19

GO term: pyruvate catabolic process
The chemical reactions and pathways resulting in the breakdown of pyruvate, 2-oxopropanoate.
Identifier: GO:0042867
Synonyms: pyruvate breakdown; pyruvate catabolism; pyruvate degradation
Parent terms: is a pyruvate metabolic process; is a monocarboxylic acid catabolic process
Child terms with annotated genes: pyruvate fermentation (6)
